increased ovarian carcinoma incidence
Mus musculus, Mouse Genome Informatics, Mammalian Phenotype annotations of single-gene genotypes

greater than the expected number of a malignant neoplasm arising from ovarian tissue, occurring in a specific population in a given time period

Identifier: MP:0003579
Parent terms: is a increased carcinoma incidence; is a increased ovary tumor incidence

Genes whose perturbation gives this phenotype (2):
- Ccdc80 (coiled-coil domain containing 80): Ccdc80<tm1Ppal>/Ccdc80<tm1Ppal> PMID:25497869
- Fshr (follicle stimulating hormone receptor): Fshr<tm1Saco>/Fshr<tm1Saco> PMID:11459817
